Organism: Arabidopsis thaliana
Source: Gene Ontology annotations
Aspect: molecular function
Evidence codes: EXP inferred from experiment; IBA biological aspect of ancestor; IDA direct assay; IEA electronic annotation

Genes annotated directly (5):
- UK/UPRT1: enables, IDA PMID:21828290; EXP PMID:31101721; EXP PMID:31907295; IEA; 1 more
- UKL2: enables, IDA PMID:21828290; EXP PMID:31101721; EXP PMID:31907295; IEA; 1 more
- UKL3: enables, IEA; IBA
- UKL4: enables, IEA; IBA
- UKL5: enables, IEA; IBA

GO term: uridine kinase activity
Catalysis of the reaction: ATP + uridine = ADP + UMP.
Identifier: GO:0004849
Synonyms: uridine phosphokinase activity
Parent terms: is a nucleoside kinase activity
